# protein deadenylylation

Organism: Homo sapiens
Source: Gene Ontology annotations
Aspect: biological process
Evidence codes: ISS sequence or structural similarity

The removal of an adenylyl group (adenosine 5'-monophosphate; AMP) from a protein amino acid.

Genes annotated directly (1):
- FICD (FIC domain protein adenylyltransferase): involved in, ISS

Identifier: GO:0044602
Synonyms: protein deAMPylation
Parent terms: is a protein denucleotidylation
